regulation of Ras protein signal transduction (GO:0046578)
Homo sapiens, miEAA, GO Annotations indirect mature

microRNAs (293):
hsa-miR-103a-3p, hsa-miR-106b-5p, hsa-miR-1199-5p, hsa-miR-1200, hsa-miR-1203, hsa-miR-122-5p, hsa-miR-1224-5p, hsa-miR-1252-3p, hsa-miR-1255a, hsa-miR-1255b-5p, hsa-miR-125a-3p, hsa-miR-1267, hsa-miR-1273h-5p, hsa-miR-128-3p, hsa-miR-129-5p, hsa-miR-1293, hsa-miR-1297, hsa-miR-1306-5p, hsa-miR-134-5p, hsa-miR-136-5p, hsa-miR-137-3p, hsa-miR-145-3p, hsa-miR-146a-5p, hsa-miR-146b-5p, hsa-miR-149-3p,
hsa-miR-149-5p, hsa-miR-150-5p, hsa-miR-155-5p, hsa-miR-15a-5p, hsa-miR-15b-5p, hsa-miR-16-5p, hsa-miR-17-5p, hsa-miR-182-5p, hsa-miR-1827, hsa-miR-186-5p, hsa-miR-18a-3p, hsa-miR-1910-3p, hsa-miR-1913, hsa-miR-1914-5p, hsa-miR-1915-3p, hsa-miR-192-5p, hsa-miR-194-5p, hsa-miR-195-5p, hsa-miR-1972, hsa-miR-1976, hsa-miR-204-5p, hsa-miR-205-3p, hsa-miR-20a-5p, hsa-miR-20b-5p, hsa-miR-215-5p,
hsa-miR-216a-3p, hsa-miR-216b-5p, hsa-miR-218-5p, hsa-miR-219b-3p, hsa-miR-23a-3p, hsa-miR-23b-3p, hsa-miR-24-1-5p, hsa-miR-24-3p, hsa-miR-2467-3p, hsa-miR-2467-5p, hsa-miR-25-3p, hsa-miR-26a-5p, hsa-miR-26b-5p, hsa-miR-302f, hsa-miR-3065-5p, hsa-miR-30b-3p, hsa-miR-31-5p, hsa-miR-3120-5p, hsa-miR-3149, hsa-miR-3187-3p, hsa-miR-3188, hsa-miR-3192-5p, hsa-miR-3198, hsa-miR-32-5p, hsa-miR-320a-3p,
hsa-miR-323a-5p, hsa-miR-324-3p, hsa-miR-328-3p, hsa-miR-329-3p, hsa-miR-335-5p, hsa-miR-34a-5p, hsa-miR-34b-3p, hsa-miR-3529-3p, hsa-miR-3611, hsa-miR-3612, hsa-miR-3613-3p, hsa-miR-3614-5p, hsa-miR-362-3p, hsa-miR-363-3p, hsa-miR-363-5p, hsa-miR-3663-5p, hsa-miR-3664-5p, hsa-miR-367-3p, hsa-miR-367-5p, hsa-miR-3672, hsa-miR-3681-3p, hsa-miR-3689a-3p, hsa-miR-3689b-3p, hsa-miR-3689c, hsa-miR-3689d,
hsa-miR-370-3p, hsa-miR-371a-5p, hsa-miR-371b-5p, hsa-miR-372-5p, hsa-miR-373-5p, hsa-miR-377-5p, hsa-miR-378a-5p, hsa-miR-3915, hsa-miR-3925-5p, hsa-miR-3926, hsa-miR-3928-3p, hsa-miR-3929, hsa-miR-3942-3p, hsa-miR-3942-5p, hsa-miR-3975, hsa-miR-3978, hsa-miR-409-3p, hsa-miR-411-5p, hsa-miR-423-5p, hsa-miR-424-5p, hsa-miR-4257, hsa-miR-4269, hsa-miR-4275, hsa-miR-4277, hsa-miR-4279,
hsa-miR-4284, hsa-miR-4307, hsa-miR-4309, hsa-miR-4324, hsa-miR-4325, hsa-miR-4423-5p, hsa-miR-4435, hsa-miR-4436b-3p, hsa-miR-4436b-5p, hsa-miR-4438, hsa-miR-4446-5p, hsa-miR-4465, hsa-miR-4478, hsa-miR-4483, hsa-miR-4493, hsa-miR-452-3p, hsa-miR-4522, hsa-miR-4524a-3p, hsa-miR-4524b-3p, hsa-miR-454-5p, hsa-miR-455-3p, hsa-miR-4632-5p, hsa-miR-4640-5p, hsa-miR-4645-5p, hsa-miR-4649-3p,
hsa-miR-4653-3p, hsa-miR-4668-5p, hsa-miR-4673, hsa-miR-4695-5p, hsa-miR-4701-5p, hsa-miR-4703-5p, hsa-miR-4707-3p, hsa-miR-4712-3p, hsa-miR-4715-5p, hsa-miR-4722-3p, hsa-miR-4722-5p, hsa-miR-4726-3p, hsa-miR-4726-5p, hsa-miR-4728-5p, hsa-miR-4733-5p, hsa-miR-4751, hsa-miR-4755-3p, hsa-miR-4755-5p, hsa-miR-4768-3p, hsa-miR-4781-3p, hsa-miR-4788, hsa-miR-4789-3p, hsa-miR-4797-5p, hsa-miR-483-3p, hsa-miR-484,
hsa-miR-485-5p, hsa-miR-488-3p, hsa-miR-490-3p, hsa-miR-495-3p, hsa-miR-497-5p, hsa-miR-5000-5p, hsa-miR-5006-3p, hsa-miR-5007-5p, hsa-miR-504-3p, hsa-miR-508-5p, hsa-miR-5087, hsa-miR-509-3-5p, hsa-miR-5093, hsa-miR-519d-3p, hsa-miR-544b, hsa-miR-548e-5p, hsa-miR-548s, hsa-miR-548u, hsa-miR-5582-5p, hsa-miR-562, hsa-miR-5688, hsa-miR-5693, hsa-miR-5697, hsa-miR-571, hsa-miR-584-3p,
hsa-miR-588, hsa-miR-593-3p, hsa-miR-605-3p, hsa-miR-6077, hsa-miR-6086, hsa-miR-6126, hsa-miR-6131, hsa-miR-6134, hsa-miR-615-3p, hsa-miR-616-5p, hsa-miR-630, hsa-miR-646, hsa-miR-6499-3p, hsa-miR-650, hsa-miR-6500-3p, hsa-miR-6501-5p, hsa-miR-6510-3p, hsa-miR-6511a-5p, hsa-miR-6513-3p, hsa-miR-6516-5p, hsa-miR-653-5p, hsa-miR-665, hsa-miR-671-5p, hsa-miR-6715b-5p, hsa-miR-6727-3p,
hsa-miR-6729-3p, hsa-miR-6735-5p, hsa-miR-6745, hsa-miR-6747-3p, hsa-miR-6748-5p, hsa-miR-6751-3p, hsa-miR-6756-5p, hsa-miR-6762-5p, hsa-miR-6764-5p, hsa-miR-6766-5p, hsa-miR-6768-5p, hsa-miR-6769a-5p, hsa-miR-6769b-5p, hsa-miR-6778-3p, hsa-miR-6779-5p, hsa-miR-6780a-5p, hsa-miR-6785-5p, hsa-miR-6790-3p, hsa-miR-6793-3p, hsa-miR-6799-5p, hsa-miR-6800-5p, hsa-miR-6807-5p, hsa-miR-6808-5p, hsa-miR-6809-5p, hsa-miR-6814-5p,
hsa-miR-6821-3p, hsa-miR-6823-5p, hsa-miR-6832-5p, hsa-miR-6838-5p, hsa-miR-6840-3p, hsa-miR-6843-3p, hsa-miR-6845-5p, hsa-miR-6847-5p, hsa-miR-6848-3p, hsa-miR-6851-5p, hsa-miR-6864-3p, hsa-miR-6879-5p, hsa-miR-6880-5p, hsa-miR-6883-3p, hsa-miR-6883-5p, hsa-miR-6884-5p, hsa-miR-6888-3p, hsa-miR-6893-5p, hsa-miR-6895-5p, hsa-miR-7-5p, hsa-miR-7106-5p, hsa-miR-7153-5p, hsa-miR-7160-5p, hsa-miR-7161-3p, hsa-miR-7161-5p,
hsa-miR-744-3p, hsa-miR-7703, hsa-miR-7843-5p, hsa-miR-7847-3p, hsa-miR-7851-3p, hsa-miR-7854-3p, hsa-miR-8055, hsa-miR-8062, hsa-miR-8069, hsa-miR-8075, hsa-miR-8485, hsa-miR-877-5p, hsa-miR-92a-3p, hsa-miR-92b-3p, hsa-miR-93-3p, hsa-miR-93-5p, hsa-miR-940, hsa-miR-95-5p
